Gene list: PMC9700710-41598 2022 24237 MOESM4 ESM.xlsx-NFAT5-KO IM Vs CRE IM-2000-2021 QIAGEN All Rights Reserved NFAT5
Species: Homo sapiens
Database: Enrichr library Rummagene transcription factors
Study: PMC9700710
Set type: gene sets mined from supplementary tables of open-access papers
Resource: https://rummagene.com/

Genes (47):
- ARNT2 (aryl hydrocarbon receptor nuclear translocator 2)
- ATF3 (activating transcription factor 3)
- BACH2 (BACH transcriptional regulator 2)
- BCL3 (BCL3 transcription coactivator)
- CEBPE (CCAAT enhancer binding protein epsilon)
- EGR1 (early growth response 1)
- EGR2 (early growth response 2)
- ETV4 (ETS variant transcription factor 4)
- FOS (Fos proto-oncogene, AP-1 transcription factor subunit)
- FOXM1 (forkhead box M1)
- GFI1 (growth factor independent 1 transcriptional repressor)
- GLI3 (GLI family zinc finger 3)
- IKZF1 (IKAROS family zinc finger 1)
- IKZF3 (IKAROS family zinc finger 3)
- IRF5 (interferon regulatory factor 5)
- IRF7 (interferon regulatory factor 7)
- IRF8 (interferon regulatory factor 8)
- JUN (Jun proto-oncogene, AP-1 transcription factor subunit)
- MAFB (MAF bZIP transcription factor B)
- MEOX2 (mesenchyme homeobox 2)
- MNDA (myeloid cell nuclear differentiation antigen)
- MSC (musculin)
- MYB (MYB proto-oncogene, transcription factor)
- MYBL2 (MYB proto-oncogene like 2)
- NFKBIZ (NFKB inhibitor zeta)
- NOSTRIN (nitric oxide synthase trafficking)
- NUPR1 (nuclear protein 1, transcriptional regulator)
- POU2F2 (POU class 2 homeobox 2)
- PRDM1 (PR/SET domain 1)
- PYCARD (PYD and CARD domain containing)
- PYHIN1 (pyrin and HIN domain family member 1)
- RELB (RELB proto-oncogene, NF-kB subunit)
- RUNX1 (RUNX family transcription factor 1)
- RUNX3 (RUNX family transcription factor 3)
- SOX11 (SRY-box transcription factor 11)
- SOX4 (SRY-box transcription factor 4)
- SPDEF (SAM pointed domain containing ETS transcription factor)
- SPI1 (Spi-1 proto-oncogene)
- SPIB (Spi-B transcription factor)
- STAT2 (signal transducer and activator of transcription 2)
- STAT3 (signal transducer and activator of transcription 3)
- STAT4 (signal transducer and activator of transcription 4)
- TBX2 (T-box transcription factor 2)
- TBX21 (T-box transcription factor 21)
- TEAD2 (TEA domain transcription factor 2)
- TFAP2C (transcription factor AP-2 gamma)
- TP73 (tumor protein p73)
